# tail

Organism: Caenorhabditis briggsae
Source: WormBase anatomy annotations

posterior region, from rectum to the end

Genes expressed here (2):
- Cbr-lin-59 (Protein CBR-LIN-59): partial, WBPaper00028524
- Cbr-sac-1 (Protein CBR-SAC-1): WBPaper00044831

Further genes annotated to more specific terms (1):
Cbr-catp-1

Identifier: WBbt:0005741
Parent terms: is a body region
Child terms with annotated genes: tail hypodermis (1)
